cellular response to chemokine
Canis lupus familiaris, Gene Ontology annotations

Any process that results in a change in state or activity of a cell (in terms of movement, secretion, enzyme production, gene expression, etc.) as a result of a chemokine stimulus.

Identifier: GO:1990869
Parent terms: is a cellular response to cytokine stimulus; is a response to chemokine
Child terms with annotated genes: chemokine-mediated signaling pathway (65)
Aspect: biological process
Evidence codes: IEA electronic annotation; ISS sequence or structural similarity

Genes annotated directly (1):
- RHOA (ras homolog family member A): involved in, ISS

Genes annotated directly: involved in, IEA (7):
WNK1 DUSP1 STK39 SLC12A2 CXCL12 LRCH1 OXSR1

Further genes annotated to more specific terms (61):
CCR1, ACKR1, CCR7, ACKR3, CCL4, CCR6, CCL13, XCR1, STAT5A, ACKR4, BDKRB2, BDKRB1, CCL8, CCR5, CCL25, THPO, SH2B3, PTK2B, CCL24, CCL14, CCL5, CXCL17, CXCR6, JAK2, RXFP3,
CCR4, CCL26, CCL16, CXCR5, CXCR4, CX3CR1, CCRL2, CCR10, GPR25, CCR2, CCL22, CXCR2, CXCL10, CX3CL1, CCL21, A0A8I3SA57, LOC480601, AGTR2, MPL, CXCR3, ARRB2, GNAI1, CCL19, LOC111093726, TFF2,
GPR75, CCR9, CXCL11, CCR3, RBM15, CCL1, CCL3, CCL23, CCL7, CCL2, AGTR1
